monomeric IgA immunoglobulin complex
Homo sapiens, Gene Ontology annotations

A protein complex composed of two identical immunoglobulin heavy chains of an IgA isotype and two identical immunoglobulin light chains, held together by disulfide bonds, and present in the extracellular space, in mucosal areas or other tissues, or circulating in the blood or lymph.

Identifier: GO:0071748
Synonyms: monomeric IgA antibody
Parent terms: is a IgA immunoglobulin complex, circulating
Aspect: cellular component
Evidence codes: IDA direct assay; IEA electronic annotation

Genes annotated directly (4):
- IGHA1 (immunoglobulin heavy constant alpha 1): part of, IDA (part of blood plasma) PMID:23250751; IEA
- IGHA2 (immunoglobulin heavy constant alpha 2 (A2m marker)): part of, IDA (part of blood plasma) PMID:23250751; IEA
- IGKV3-20 (immunoglobulin kappa variable 3-20): part of, IDA (part of blood plasma) PMID:23250751
- JCHAIN (joining chain of multimeric IgA and IgM): part of, IDA (part of blood plasma) PMID:23250751
